Organism: Homo sapiens
Source: ChEA3 tissue library, heart
Content: genes co-expressed with the factor in samples of this tissue

Co-expressed genes (300):
B3GNT4 HOXA13 CAPN12 RSPH9 RP11-758I14.3 CIMIP2A MTATP8P1 MMACHC RP11-290O12.1 DEGS2 FSCN3 POU5F1B RSPO2 ATP6V1C2 CCDC74BP1 RNASEK-C17orf49 NACA4P S100Z SH2D7 TTC22 TFAP2A EME1 GATC CLDN10 CNTD1
GTF2IRD1P1 RP11-341N2.5 SLC19A1 AC009245.3 GPR37L1 RPL23AP57 RPS28 APOC1P1 PITX1 MED15P9 DDTL CXCL14 EIF5AL1 CTD-2192J16.22 BRF2 NEUROD1 RP11-468E2.2 RPL23AP61 C1orf56 RAD9A RPS19 P2RX5-TAX1BP3 CATSPERH FOXP3 P2RY11
RPLP1 RP11-356M20.2 RPS23 RPL23AP31 RPS27A CLDN22 ERN2 RPL10AP6 CENATAC RP11-312J18.5 KMO ATP12A RPL37A NKAIN4 CRH CMTM7 B3GAT2 SYCE1L ZBED2 CST4 SNX22 RPL17-C18orf32 GPR87 SLC30A8 HPGD
LDLRAD2 AP000568.2 CLUL1 PABPC3 HPCA DOC2A PSMC1P10 CLEC1B GPR83 S100A14 RPS2P7 TBCA RPS14 CCDC152 PRAC1 EGFL8 DMRT1 DLX5 PDZD7 EGFL6 SNRPB2 GS1-309P15.4 DEFA6 KLLN XAGE2
RP1-292B18.1 RPL31P11 PRICKLE4 RP11-179A10.2 GS1-393G12.13 GCC1 RPL36A SNRPF CABP7 RPL23AP38 RP1-296G17.3 EPSTI1 NUDT17 GRIN3B GSTA3 RPL12P13 CTB-96E2.2 RP11-350G24.2 RPL34 UNC93A CENPW PFDN4 RPS2P55 RPL38 TXNDC17
NAP1L1P3 PLD4 TVP23A PROSER2 AMZ2P1 RP11-529J17.3 SST HMGN1P38 DAQB-143M3.10 RP11-561B11.2 SYCP3 RP11-38O23.4 MAGEA3 RPL21P134 PDGFA NEUROD2 DPP10 RPA3 C5orf63 RPL37 NR1I3 RNF39 PTRHD1 TRMT112 CASKIN1
GATA3 EIF2S2P3 LRRC75A RP5-928E24.4 HMGB1P5 RPL31 BEX5 RPL35A XCL1 FGF23 PCMTD1P7 GLCCI1 RP11-804M7.1 FIMP1 TMEM92 GGACT IL18BP CCN6 NECTIN4 DMRTA2 SNX6P1 RPS26 CTSE RPSAP48 AL928654.7
NSA2 SPAG8 XXBAC-BCX105D18.9 SEM1 RPL41 RP11-112J1.1 SDR16C5 SNRPG TMEM229A NUCKS1P1 PCDHA12 TREH HOXD13 ZNF428 HOXD11 NSUN5P2 RP11-435I10.4 COMMD6 DLX6 TPM4P1 FAM133DP AGBL5 NOG CAMLG WNT16
TOMM20L GSTA2 TNIP3 PHYKPL FGF20 ARG2 CLVS1 CETN3 RBIS OXGR1 PPT2-EGFL8 RPS3 MCMDC2 SLC4A5 PCMTD1P2 NLRP8 ARSG SPDYA RP11-366M4.1 TNFSF15 TMA7 RP11-367E12.4 HSH2D RIMS2 CNIH4
SLC6A15 PAGE4 ST13P12 TMEM79 GJB1 CALY PRSS16 PTCD1 PCDHA5 CTD-2062F14.2 ZNF736P9Y SETD6 PCDH11Y SUPT3H TMA16 RP11-1099M24.7 PLAC8 ECEL1P2 BOLA2 SCML2P1 SRP14 RP1-190J20.2 EIF2S2 RPL31P63 POLR2E
RPL27A AJAP1 DPPA3 SPATS2L CALML4 MNX1 RASSF6 RPS6P22 PHLDA2 LYPD4 GPR62 PNRC2P1 MARVELD2 C1D LSM8 NODAL KCNK12 CCNI2 CTC-479C5.12 RP11-315D16.2 RPS21 RP11-486M3.3 AC133965.1 TFPI2 SOWAHA
EEF1A1P25 TOMM7 CYB5A METTL5 AC005795.1 PCDHA1 TMEM200B PET100 AICDA UBA52 DMRT3 NPB RPL23AP46 NCR1 SERP1 RPS6P12 GABRG2 XKR6 ARID3A SNRNP27 CPN1 RP11-49K24.6 GGTLC2 SUMO2 RPSAP4

Transcription factor: FOXQ1 (forkhead box Q1)
